# snRNA binding

Organism: Sus scrofa
Source: Gene Ontology annotations
Aspect: molecular function
Evidence codes: IBA biological aspect of ancestor; IEA electronic annotation

Binding to a small nuclear RNA (snRNA).

Genes annotated directly (2):
- TOE1 (target of EGR1, exonuclease): enables, IBA; IEA
- SNRNP35 (small nuclear ribonucleoprotein U11/U12 subunit 35): enables, IBA

Genes annotated directly: enables, IEA (5):
- HEXIM1 (HEXIM P-TEFb complex subunit 1)
- LOC102165761 (heterogeneous nuclear ribonucleoprotein U)
- NCBP2 (nuclear cap binding protein subunit 2)
- GEMIN5 (gem nuclear organelle associated protein 5)
- HEXIM2 (HEXIM P-TEFb complex subunit 2)

Further genes annotated to more specific terms (32):
A0A286ZN96, A0A287B019, A0A5G2QJP9, C9orf78, CCNT1, CCNT2, CEP97, COIL, DDX21, EFTUD2, ISG20, LARP7, LSM10, LSM11, LSM2, LSM3, LSM4, METTL16, PRPF31, PRPF4, PRPF8, RBM41, RNPC3, RO60, SART3,
SF3B3, SNRNP70, SNRPA, SNRPA1, SNRPC, Sus scrofa (pig) U4 spliceosomal RNA (ENSSSCG00000044578.1, ENSSSCG00030019557.1, ENSSSCG00045021534.1, ENSSSCG00055015279.1), TUT1

Identifier: GO:0017069
Synonyms: small nuclear RNA binding
Parent terms: is a RNA binding
Child terms with annotated genes: U6 snRNA binding (10); U1 snRNA binding (8); U2 snRNA binding (7); U4 snRNA binding (4); U4atac snRNA binding (2); U5 snRNA binding (3); U6atac snRNA binding (1); U12 snRNA binding (2); U7 snRNA binding (2); 7SK snRNA binding (6)
